# Droxidopa

Organism: Homo sapiens
Source: Harmonizome dataset HMDB Metabolites of Enzymes
Set type: metabolite
Association: protein-metabolite associations by manual literature curation
Measurement: association by literature curation

A serine derivative that is L-serine substituted at the beta-position by a 3,4-dihydroxyphenyl group. A prodrug for noradrenalone, it is used for treatment of neurogenic orthostatic hypotension (Chemical Entities of Biological Interest Ontology, CHEBI_31524)

Genes (13):
- ADRB1 (adrenoceptor beta 1)
- ADRA1B (adrenoceptor alpha 1B)
- ADRB3 (adrenoceptor beta 3)
- ADRA2C (adrenoceptor alpha 2C)
- ADRA1A (adrenoceptor alpha 1A)
- PAH (phenylalanine hydroxylase)
- ADRA2B (adrenoceptor alpha 2B)
- ADRA1D (adrenoceptor alpha 1D)
- ADRB2 (adrenoceptor beta 2)
- DDC (dopa decarboxylase)
- ADRA2A (adrenoceptor alpha 2A)
- SLC16A10 (solute carrier family 16 member 10)
- SLC6A2 (solute carrier family 6 member 2)

Link: http://www.hmdb.ca/metabolites/HMDB15627
